# nucleotide binding

Organism: Pseudomonas aeruginosa PAO1
Source: Gene Ontology annotations
Aspect: molecular function
Further genes annotated only to more specific terms: 425
Evidence codes: IBA biological aspect of ancestor; IEA electronic annotation; ISS sequence or structural similarity

Binding to a nucleotide, any compound consisting of a nucleoside that is esterified with (ortho)phosphate or an oligophosphate at any hydroxyl group on the ribose or deoxyribose.

Genes annotated directly (2):
- PA3891 (ABC transporter ATP-binding protein): enables, IEA; ISS PMID:17660277
- PA4395 (nucleotide-binding protein): enables, IBA; IEA

Genes annotated directly: enables, IEA (164):
acoR, alaS, argS, aspS, atuF, cbrB, cca, cobP, cysS, dbpA, dnaB, fepC, ftsE, ftsK, glnK, glnS, gltX, glyQ, glyS, guaB, hasD, ileS, kdpB, leuS, liuD,
lysS, metG, mfd, mgtA, mifR, nosF, nrdA, nrdD, nrdJa, ntrC, nusA, PA0073, PA0136, PA0184, PA0237, PA0326, PA0428, PA0494, PA0603, PA0799, PA0860, PA1045, PA1113, PA1196, PA1256,
PA1335, PA1339, PA1345, PA1386, PA1400, PA1405, PA1425, PA1429, PA1549, PA1663, PA1766, PA1807, PA1866, PA1876, PA1944, PA1945, PA1964, PA2005, PA2061, PA2106, PA2294, PA2308, PA2329, PA2341, PA2354,
PA2359, PA2408, PA2435, PA2449, PA2502, PA2665, PA2732, PA2812, PA2840, PA2857, PA2912, PA3019, PA3187, PA3212, PA3228, PA3254, PA3272, PA3297, PA3375, PA3376, PA3460, PA3466, PA3514, PA3538, PA3638,
PA3672, PA3690, PA3838, PA3920, PA3932, PA3950, PA3961, PA4021, PA4037, PA4064, PA4143, PA4192, PA4222, PA4223, PA4456, PA4461, PA4505, PA4506, PA4594, PA4595, PA4657, PA4724, PA4861, PA4862, PA4909,
PA4910, PA4978, PA5074, PA5094, PA5149, PA5152, PA5231, PA5252, PA5376, PA5436, pauA, pchG, pheS, phhR, polB, ppkA, priA, proS, purA, purT, pvdE, rbsA, recB, recG, recQ,
rep, rnd, rtcR, serS, spuF, stk1, thrS, trpS, tyrS1, tyrS2, uvrD, valS, wbpB, wzt

Identifier: GO:0000166
Parent terms: is a nucleoside phosphate binding; is a heterocyclic compound binding
Child terms with annotated genes: purine nucleotide binding (461); cyclic nucleotide binding (12); ribonucleotide binding (421); flavin adenine dinucleotide binding (101)
